Disease: primary autosomal recessive microcephaly 29
Species: Homo sapiens
Database: Alliance of Genome Resources disease annotations
Description: A primary autosomal recessive microcephaly that is characterized by small head circumference apparent at birth and associated with global developmental delay, impaired intellectual development, speech delay, and behavioral abnormalities and that has material basis in homozygous mutation in the PDCD6IP gene on chromosome 3p22.
Identifier: DOID:0051040
Synonyms: MCPH29
Parent terms: is a autosomal recessive primary microcephaly
Evidence codes: IAGP association of genotype and phenotype

Associated genes (1):
- PDCD6IP (programmed cell death 6 interacting protein): implicated, IAGP
